Organism: Homo sapiens
Source: Enrichr library Rummagene signatures
Set type: gene sets mined from supplementary tables of open-access papers
Resource: https://rummagene.com/

Labelled up (1221):
ABCA2 ABCA3 ABCA7 ABCC1 ABCC10 ABCC3 ABCC5 ABTB2 ACAP1 ACER3 ACIN1 ACKR3 ACP2 ACRBP ADAM15 ADAM8 ADAMTS10 ADAMTS14 ADAMTS4 ADAMTS6 ADAMTS9 ADAP2 ADAR ADCY4 ADCY7
ADGRE2 ADGRE5 ADGRG1 ADGRG5 ADGRL4 ADPGK AFF1 AFTPH AGPAT4 AGRN AIG1 AIM2 AKAP9 AKNA ALAS2 ALDH1B1 ALG1 ALG1L2 ALG2 ALG8 ALKBH1 ALKBH2 ALPK1 ALS2CL ANGPT2
ANGPTL1 ANGPTL4 ANKLE2 ANKRD1 ANKRD23 ANKRD39 ANKRD52 ANKRD66 AOAH AP5Z1 APMAP APOBEC1 APOD AREL1 ARHGAP15 ARHGAP26 ARHGAP4 ARHGAP45 ARHGAP8 ARHGEF1 ARHGEF19 ARHGEF37 ARHGEF38 ARID3A ARID5A
ARL10 ARL6IP1 ARRDC2 ART3 ASAH1 ASB13 ASCC3 ASXL2 ATF3 ATF6 ATF7IP ATP10A ATP11A ATP11B ATP13A1 ATP13A4 ATP1A1 ATP1A3 ATP1B1 ATP2A2 ATP6AP1 ATP6AP2 ATP7A ATP8A1 ATP8B1
ATP8B4 ATXN2L ATXN7L1 AVL9 B2M B3GALT2 B3GNT2 B3GNT5 B4GALT5 BACH1 BAIAP3 BANP BATF2 BAZ2A BCL11A BCL9 BDKRB2 BFAR BIRC6 BLTP1 BMP1 BRWD1 BST2 C2 C2CD3
C3AR1 CACHD1 CACNA1C CACNA1D CACNA1E CARD11 CARS1 CBLB CCDC134 CCDC157 CCDC17 CCDC187 CCDC78 CCDC88C CCL2 CCL5 CCNL1 CCNL2 CCNT2 CCR2 CCR9 CCSER1 CD160 CD180 CD19
CD1D CD22 CD274 CD276 CD28 CD300A CD300LF CD38 CD4 CD40 CD53 CD69 CD7 CD72 CD86 CD93 CDH1 CDHR3 CDK12 CECR2 CELSR1 CEP295NL CEP350 CEPT1 CERS6
CFAP43 CFAP46 CFAP65 CFB CH25H CHD7 CHKA CHPF2 CHRNB1 CHST14 CHST3 CIART CIC CILP2 CLCF1 CLCN5 CLCN7 CLDN4 CLIP4 CLK1 CLK4 CLNK CLPTM1 CMPK2 CMTR1
CNGB3 CNKSR1 CNNM2 CNNM4 CNOT10 CNTRL CNTROB COL10A1 COL11A2 COL16A1 COL1A2 COL20A1 COL4A1 COL4A2 COL4A4 COL5A2 COL7A1 COX6A2 CPT1B CRACR2A CREB5 CRLF1 CRLF2 CRYBG1 CSF1
CSF2RB CSNK1G1 CSPP1 CSRNP1 CTNS CTSB CTSC CTSH CTSO CTSS CTSW CX3CL1 CXADR CXCL10 CXCL17 CXCR4 CYB561A3 CYB561D1 CYBB CYFIP2 CYP1A1 CYP2S1 CYSLTR2 DAGLB DAXX
DCLRE1C DDB2 DDOST DDX17 DDX39B DDX4 DDX55 DEGS2 DENND1A DENND1C DENND4B DENND6B DGKG DGKQ DGLUCY DHFR DHFR2 DHX34 DHX58 DIDO1 DISP2 DLL1 DLL4 DNAH11 DNAH17
DNAH2 DNAH3 DNAH5 DNAH6 DNAH8 DNAH9 DNAI3 DNASE1L3 DOCK2 DOCK6 DOCK8 DOLPP1 DOT1L DPP4 DTX3L DUSP2 DUSP8 DYNC1H1 ECE1 ECM1 EDN1 EFCAB3 EFL1 EFNA1 EGFL6
EID3 EIF4G3 ELF4 ELMOD2 ELOVL1 EMC1 EMILIN2 EML5 EMP1 ENO3 ENPP4 EP400 EPHA2 EPPK1 EPS15L1 EPS8L1 EPSTI1 ERAP1 ERBB3 ERN1 ESAM ESRRA ESYT1 ETNK1 ETV3
EVC2 EVI2A EVI2B F11R F13A1 F3 F5 FAF2 FAM117A FAM167A FAM193A FAM193B FAM227A FAP FAR2 FAT1 FBRS FBXL12 FCER1G FCGR1A FCGR1BP FCGR3A FCGR3B FCRLA FGL2
FGR FLCN FN1 FNBP4 FNDC3A FPR1 FRMD4A FRRS1 FRYL FURIN FXYD5 FZD4 FZD5 GAA GABBR1 GALNS GALNT6 GALNT7 GANAB GAPT GBA1 GBP5 GCA GCH1 GCNT2
GDNF GFM2 GGCX GGTA1 GIGYF1 GJA1 GJB2 GLA GLG1 GMIP GNPTAB GPNMB GPR107 GPR108 GPR132 GPR146 GPR17 GPR22 GPR31 GPR35 GPR4 GPRC5A GRAMD1A GRAMD1C GRAMD4
GRHL2 GRINA GRK3 GRN GTPBP2 GTPBP6 GZMA GZMB GZMH HACL2 HAP1 HAS1 HAVCR2 HBEGF HCK HDAC10 HEATR9 HECTD4 HELZ2 HERC1 HERC2 HERC3 HERC6 HLA-DOB HM13
HMGCR HP HPR HPSE HSP90B1 HSP90B2P HSPA13 HSPA5 HSPG2 HTR2B HTT HYDIN HYOU1 ICAM1 IDO1 IDUA IFI27 IFI27L1 IFI27L2 IFI35 IFI44 IFI44L IFIH1 IFIT2 IFNAR2
IFNG IGF2BP2 IGF2R IGFBP2 IGSF6 IKBKE IKZF1 IL10 IL10RA IL12RB1 IL12RB2 IL13RA1 IL15 IL15RA IL17RA IL18 IL18BP IL18R1 IL1RN IL21R IL27 IL2RA IL2RB IL2RG IL4R
IL6 IL6R IL7R INHBB INO80D INPP4B INPP5J INSR INTS1 INTS6L IRF2 IRF5 IRF7 IRF9 ISG15 ISG20 IST1 ITGA1 ITGA2 ITGA3 ITGA4 ITGA5 ITGA6 ITGA7 ITGA9
ITGAL ITGAM ITGAV ITGAX ITGB2 ITGB3 ITGB6 ITGB7 ITK ITPR1 ITPR2 ITPR3 ITPRIP JAK3 JAML JARID2 JHY KAT8 KBTBD8 KCNA3 KCNC3 KCNJ13 KCNJ15 KCNJ2 KCNK6
KIAA0040 KIAA0319L KIAA0586 KIAA0753 KIT KLF6 KLK1 KLRC4-KLRK1 KLRG1 KLRK1 KMT2A KMT2B KMT2C KMT2D L1CAM LAG3 LAMA1 LAMA5 LAMP2 LAMP3 LAPTM5 LARGE1 LARP1 LAT2 LAX1
LBP LBR LDLR LDLRAD1 LENG8 LEPR LGALS3BP LGALS9 LGALS9B LGALS9C LGMN LHX2 LHX6 LIF LIME1 LIPG LMAN2L LMBR1L LMBRD1 LMTK2 LNPEP LPXN LRP1 LRP10 LRP12
LRP2 LRP2BP LRRC25 LRRC4 LRRC45 LRRC8C LRRK2 LRRTM2 LTB4R LTBP1 LTK LY6D LY6E LY9 LY96 LYST LYVE1 MADD MAJIN MALT1 MAN2A1 MAN2B1 MAPK15 MAPK8IP3 MAU2
MBD6 MCAM MCM9 MCOLN1 MCOLN2 MCTP2 MDM4 MDN1 MED12 MEFV MEGF11 MEGF6 MET METAP1D METRNL MFAP3 MFSD12 MGAT5 MIA3 MIER3 MISP MLC1 MLH1 MLKL MMP11
MMP14 MMP19 MMP28 MMP8 MMRN2 MOB3C MORC3 MOV10 MS4A1 MS4A4A MS4A4E MS4A7 MSR1 MTHFR MTM1 MTOR MUC1 MUC4 MUC5B MX1 MX2 MXD1 MYADM MYCBP2 MYO1G
MYO1H N4BP1 NAA25 NABP1 NAGA NAGPA NAPB NAPSA NBAS NBEAL2 NCEH1 NCLN NCOA7 NCSTN NDST2 NEB NECTIN4 NEMP2 NFKBID NFRKB NKG7 NKTR NKX2-1 NLE1 NLGN2
NLRC5 NOCT NOD1 NOD2 NOS3 NOTCH1 NOTCH2 NOTCH4 NPC1 NPC2 NPR2 NPTN NR1D1 NR1D2 NR6A1 NRBP2 NRROS NSD3 NT5C3A NT5E NUAK2 NUMA1 NUP210 NXF1 OAS3
OASL OCSTAMP OGT OMG ORC4 OS9 OSBPL7 OSMR OSTM1 P2RX4 P2RX7 P2RY13 P2RY14 P4HA1 PANK4 PARP10 PARP11 PARP12 PARP14 PARP2 PARP8 PAXBP1 PBXIP1 PCDHGA12 PCDHGA8
PCDHGB1 PCDHGB4 PCDHGC4 PCDHGC5 PCGF6 PCNX3 PCSK7 PCYOX1L PDE1B PDE4C PDIA3 PDIA6 PDZK1IP1 PEAR1 PELI1 PER1 PER2 PER3 PFKFB2 PFKFB3 PGAP1 PGLYRP1 PHF20L1 PHIP PIEZO1
PIGF PIGK PIGM PIGO PIGS PIK3AP1 PIK3CD PIK3R4 PIK3R5 PIM2 PITPNM1 PIWIL4 PKD1 PLA1A PLA2G4F PLA2G7 PLAC8 PLAT PLAU PLBD2 PLD4 PLEKHA4 PLEKHM3 PLEKHN1 PLIN2
PLN PLOD3 PLPPR3 PLVAP PLXNA4 PLXNB1 PLXNB2 PML PNISR PNN PNPLA6 POLR3A POM121 POM121B POM121C POPDC2 POR POU2F2 POU3F1 POU6F1 PPARG PPCDC PPM1H PPM1J PPM1L
PPP1R15B PPRC1 PRDM15 PRF1 PRKCSH PRKDC PRRC2A PRRG2 PRSS12 PRSS23 PRSS48 PRSS8 PSAP PSD4 PSEN2 PSTPIP1 PSTPIP2 PTAFR PTBP2 PTGS1 PTK2B PTPN22 PTPRC PTPRJ PTTG1IP
QSOX2 RAI1 RALGAPA2 RALGPS1 RAP1GAP RAP1GAP2 RASGEF1B RASGRP4 RBM12B RBM14 RBM14-RBM4 RBM15 RBM26 RBM33 RBM5 RBPJL RCCD1 RDH13 REXO1 REXO5 RFT1 RFX1 RGS1 RGS16 RHBDD1
RHBDF2 RHCG RICTOR RIGI RMDN3 RMND1 RMP64 RNF111 RNF121 RNF135 RNF149 RNF157 RNF213 RNF215 RNF225 RNF31 RNF39 RNFT2 RNPC3 ROBO4 ROS1 RPN2 RRBP1 RSAD2 RSPH4A
RSRP1 RTEL1 RTP4 RTTN RUFY2 RUNX2 RUNX3 RYR2 S1PR1 SAMD9L SAMHD1 SARAF SASS6 SAXO6 SBF1 SBNO2 SCAF4 SCARF1 SCIMP SCML4 SCNN1G SDC1 SDC3 SDC4 SEC61A1
SECISBP2 SELE SELL SELP SEMA3G SEMA4B SEMA4C SEMA7A SERINC1 SERPINB10 SERPINE1 SERPING1 SETDB2 SFTPB SFTPD SH3BP2 SHISA5 SIAE SIDT1 SIGLEC1 SIGLEC24P SIGLECL1 SIRT7 SKAP1 SLAMF6
SLAMF7 SLAMF9 SLC12A4 SLC12A7 SLC12A9 SLC15A3 SLC15A4 SLC16A1 SLC16A11 SLC17A9 SLC18A2 SLC1A5 SLC20A1 SLC23A2 SLC25A22 SLC25A25 SLC25A37 SLC26A1 SLC26A11 SLC26A2 SLC26A4 SLC26A9 SLC27A1 SLC29A3 SLC2A1
SLC2A6 SLC35E2A SLC35E2B SLC35F6 SLC35G2 SLC35H1 SLC37A1 SLC38A12 SLC38A2 SLC39A14 SLC39A2 SLC39A4 SLC3A2 SLC41A1 SLC41A2 SLC43A2 SLC44A2 SLC49A3 SLC4A11 SLC50A1 SLC52A1 SLC52A2 SLC6A14 SLC7A1 SLC7A5
SLC7A8 SLC9A1 SLC9A7 SLC9A8 SLCO3A1 SLCO4A1 SLFN5 SLX4 SMCHD1 SMCR8 SMG1 SMG5 SMPDL3A SNAPC3 SNAPC4 SNCA SNED1 SNRNP48 SNX19 SOCS3 SOD3 SON SOWAHC SP100 SPAG1
SPCS2 SPDL1 SPEF2 SPINT1 SPN SPOCK2 SPON1 SPPL2A SPRED3 SPRY4 SPTLC2 SRGAP2 SRGAP3 SRGN SRPRA SRRM2 SRSF11 SSC5D SSH3 SSR2 ST3GAL1 ST6GALNAC4 STAP2 STARD3 STAT2
STK35 STK36 STOM STX16 SUCO SUGP2 SUMF2 SUN2 SUSD6 SYCP1 SYNE1 SYNGR2 SYVN1 SZT2 TACSTD2 TANK TAP1 TAP2 TAPBP TAPT1 TARS2 TBC1D10C TBC1D32 TBC1D8 TBC1D9
TCIRG1 TCTN1 TCTN3 TDRD7 TEK TEKTIP1 TEP1 TET2 TGFBI TGFBR3L THADA THBS1 THEMIS THEMIS2 TIA1 TIFAB TIGIT TIMP1 TINAGL1 TLE2 TLK2 TLR3 TLR6 TLR7 TLR8
TLR9 TM9SF2 TM9SF4 TMBIM6 TMC4 TMC8 TMEM106A TMEM116 TMEM131 TMEM131L TMEM132A TMEM140 TMEM161B TMEM168 TMEM171 TMEM181 TMEM184B TMEM209 TMEM219 TMEM245 TMEM39A TMEM51 TMEM62 TMEM63A TMEM67
TMEM86A TMEM87A TMEM94 TMPRSS2 TMUB2 TMX2 TNC TNF TNFAIP3 TNFRSF14 TNFRSF1B TNFRSF21 TNFRSF9 TNFSF10 TNRC18 TNRC6A TOR1AIP1 TOR1AIP2 TOR1B TOR3A TOR4A TPCN2 TPP1 TRA2A TRAF1
TRAFD1 TREML2 TREX1 TRIM14 TRIM21 TRIM25 TRMT1L TRMU TRPM6 TRRAP TSC22D2 TSPAN1 TTC14 TTC17 TTC21A TTC39B TTC6 TTI2 TTLL6 TUBGCP4 TXK TYMP UBA7 UBD UBE2L6
UBE4A UBR4 UCKL1 UGCG UGGT1 ULK4 UNC5B UNC93B1 UNK URB1 USB1 USP18 USP25 USP35 USP36 USP37 USP41P VAMP1 VARS2 VASN VAV1 VCAM1 VCAN VCPIP1 VEGFA
VMP1 VPS13B VPS13D VPS52 VSIG2 VSIR VWA3A WDFY4 WDR62 WDR90 WHAMM WSB1 XAF1 XDH XYLT2 YIPF2 ZBP1 ZBTB7B ZC3H12D ZC3H7A ZC3HAV1 ZCCHC2 ZCCHC7 ZDHHC5 ZFC3H1
ZFP57 ZFYVE26 ZFYVE27 ZGPAT ZMYM1 ZMYM6 ZMYND15 ZNF142 ZNF169 ZNF217 ZNF276 ZNF407 ZNF516 ZNF687 ZNF800 ZNF865 ZNFX1 ZNRF1 ZSCAN25 ZSWIM8 ZZEF1

Gene list: PMC8020120-mmc2.xlsx-Sheet1-Mm SARS-CoV-2 UP
Study: PMC8020120
